# negative regulation of alpha-beta T cell activation

Organism: Canis lupus familiaris
Source: Gene Ontology annotations
Aspect: biological process
Evidence codes: IBA biological aspect of ancestor; IEA electronic annotation

Any process that stops, prevents, or reduces the frequency, rate or extent of alpha-beta T cell activation.

Genes annotated directly (1):
- VSIR (V-set immunoregulatory receptor): involved in, IBA; IEA

Further genes annotated to more specific terms (24):
- ANXA1 (annexin A1)
- ASCL2 (achaete-scute family bHLH transcription factor 2)
- CD69 (CD69 molecule)
- DAPL1 (death associated protein like 1)
- FOXP3 (forkhead box P3)
- GLI3 (GLI family zinc finger 3)
- HMGB1 (high mobility group box 1)
- IHH (Indian hedgehog signaling molecule)
- IL2 (interleukin 2)
- JAK3 (Janus kinase 3)
- LGALS3 (galectin 3)
- LGALS9 (galectin 9)
- LOC106559612 (T-cell-interacting, activating receptor on myeloid cells protein 1-like)
- LOC119875990 (T-cell-interacting, activating receptor on myeloid cells protein 1-like)
- LOC484314 (T-cell-interacting, activating receptor on myeloid cells protein 1-like)
- LOXL3 (lysyl oxidase like 3)
- RC3H1 (ring finger and CCCH-type domains 1)
- RC3H2 (ring finger and CCCH-type domains 2)
- SMAD7 (SMAD family member 7)
- SOCS5 (suppressor of cytokine signaling 5)
- STAT5A (signal transducer and activator of transcription 5A)
- TBX21 (T-box transcription factor 21)
- TNFRSF14 (TNF receptor superfamily member 14)
- ZBTB7B (zinc finger and BTB domain containing 7B)

Identifier: GO:0046636
Synonyms: down regulation of alpha-beta T cell activation; down-regulation of alpha-beta T cell activation; downregulation of alpha-beta T cell activation; negative regulation of alpha-beta T lymphocyte activation; negative regulation of alpha-beta T-cell activation; negative regulation of alpha-beta T-lymphocyte activation
Parent terms: is a regulation of alpha-beta T cell activation; is a negative regulation of T cell activation
Regulates: negatively regulates alpha-beta T cell activation
Child terms with annotated genes: negative regulation of alpha-beta T cell differentiation (17); negative regulation of alpha-beta T cell proliferation (7); negative regulation of NK T cell activation (2); negative regulation of CD4-positive, alpha-beta T cell activation (19); negative regulation of CD8-positive, alpha-beta T cell activation (3)
